GO term: nuclear body
Species: Bos taurus
Database: Gene Ontology annotations
Description: Membraneless organelle present in the nucleoplasm and usually visible by confocal microscopy.
Identifier: GO:0016604
Parent terms: is a intracellular membraneless organelle; part of nucleoplasm
Child terms with annotated genes: PML body (70); interchromatin granule (1); cleavage body (2); Gemini of Cajal bodies (10); nuclear ribonucleoprotein granule (315)
Aspect: cellular component
Further genes annotated only to more specific terms: 338
Evidence codes: IBA biological aspect of ancestor; IDA direct assay; IEA electronic annotation; ISS sequence or structural similarity

Genes annotated directly (12):
- ARIH1 (ariadne RBR E3 ubiquitin protein ligase 1): located in, ISS
- BABAM1 (BRISC and BRCA1 A complex member 1): located in, IEA | is active in, IBA
- CREB3 (cAMP responsive element binding protein 3): located in, ISS
- CREBL2 (cAMP responsive element binding protein like 2): located in, IDA PMID:16352405
- DAZAP2 (DAZ associated protein 2): located in, ISS; IEA
- DHX9 (DExH-box helicase 9): located in, IEA; ISS
- EIF4E (eukaryotic translation initiation factor 4E): located in, ISS; IEA
- MDM2 (MDM2 proto-oncogene): colocalizes with, IEA
- MYC (MYC proto-oncogene, bHLH transcription factor): located in, ISS
- RMI1 (RecQ mediated genome instability 1): is active in, IBA | located in, IEA
- RNF112 (ring finger protein 112): located in, ISS; IEA
- UIMC1 (ubiquitin interaction motif containing 1): is active in, IBA | located in, IEA

Genes annotated directly: located in, IEA (175):
INAVA CREBBP UBE2O INTS13 RANBP9 SAP18 TINF2 BCL11A DDX20 PLAGL1 PPWD1 ERCC6 FGF2 POLE2 NUFIP2 SUDS3 SRPK1 NFATC1 SMNDC1 HOXB7 ATF7IP CREBRF NCOA2 AIRE SCAF11
NELFA MESD NAA15 RNF2 DAXX IGHMBP2 PSMB7 WRAP53 INO80B HOXA10 ZBTB4 NPAT SENP2 ERCC4 BRCA1 NOCT FOXC2 GATA4 ELL PPP2R3C ZBTB1 NCOR2 FBXL3 ELF4 HIPK3
PAPOLG RALBP1 ISX REXO1 CBX6 SYMPK TCF20 PARP11 GLIS1 INCENP MCIDAS CNOT7 HIPK2 ZC3H8 TP53INP1 HIVEP1 CCNDBP1 AMER3 PLAG1 PIAS4 YY1 TONSL SLTM PTK6 KDM5A
ALX1 PRPF40B ZNF470 GTF3C6 BMI1 ZFHX3 HIF1A EXO1 STAG1 NELFCD LYRM4 SF1 LSG1 MAU2 RERE HELB UBOX5 CLK2 GNL3 ICE1 LSM11 UBE2I XRRA1 MED7 AMER1
GEMIN2 BANP TELO2 CDKN1A VIRMA TRIP4 TP53BP1 SCRT1 PSMA1 CENPO KNL1 RAD50 PRDM16 RING1 PBX1 PARG DRG1 CENPC ZIC2 XPA LSM10 FOXF2 NUDT21 MAML2 ZNF174
CELF3 MTDH PTPN23 SMN2 PML DGCR8 RAD18 A0A3Q1LUL4 HDLBP ZBTB20 BNC2 INTS7 NSMCE2 RNF169 DCLRE1B TLE2 SIM2 ASH1L KLHDC2 ABL1 GEMIN5 EHMT1 CCNL1 CENPB TP53INP2
KIF18B NUP98 HR SRCAP ACD NMNAT1 KCTD13 BHLHE40 MDC1 RNF34 L3MBTL1 SUMO1 METTL3 ATRX PHC1 ATMIN CBX4 UBN1 FANCD2 CDT1 COIL CENPT PRDM8 SPAG5 TDP2

Genes annotated directly: is active in, IBA (5):
- SRRT (serrate, RNA effector molecule)
- LOC101904477 (ZW10 interactor-like)
- MSANTD1 (Myb/SANT DNA binding domain containing 1)
- PQBP1 (polyglutamine binding protein 1)
- ZWINT (ZW10 interacting kinetochore protein)
